Disease: Diamond-Blackfan anemia 4
Species: Homo sapiens
Database: Alliance of Genome Resources disease annotations
Description: A Diamond-Blackfan anemia that has material basis in heterozygous mutation in the RPS17 gene on chromosome 15q25.2.
Identifier: DOID:0111890
Synonyms: DBA4; RPS17-related Diamond-Blackfan anemia
Parent terms: is a autosomal dominant disease; is a Diamond-Blackfan anemia
Evidence codes: IAGP association of genotype and phenotype

Associated genes (1):
- RPS17 (ribosomal protein S17): implicated, IAGP
